Organism: Sus scrofa
Source: Gene Ontology annotations
Aspect: cellular component
Evidence codes: IEA electronic annotation

Genes annotated directly (1):
- VEGFA (vascular endothelial growth factor A): part of, IEA

GO term: VEGF-A complex
A homodimeric, extracellular protein complex containing two VEGF-A monomers. Binds to and activates a receptor tyrosine kinase.
Identifier: GO:1990150
Synonyms: vascular endothelial growth factor A complex
Parent terms: is a growth factor complex
